Phenotype: T5 neuron
Species: Drosophila melanogaster
Database: FlyBase phenotype annotations (phenotypic class, or the anatomical structure affected)
Description: T neuron with its cell body in the lobula plate cell body rind and a cell body fiber that projects through the lobula plate and via the second optic chiasma, with little or no arborization, to lobula layer 1 (Fischbach and Dittrich, 1989; Shinomiya et al., 2019). It forms a fine arborization in lobula layer 1, then its axon doubles back across the second optic chiasma to form bleb-type arborizations in a single layer of the lobula plate (Fischbach and Dittrich, 1989; Shinomiya et al., 2019). It is a cholinergic neuron (Mauss et al., 2014; Shinomiya et al., 2014). There are a large number of these cells, which are generated from neuroblasts that amplify by symmetric division (type III) before generating the T5 (and T4) neurons (Mora et al., 2018).
Identifier: FBbt:00003736
Synonyms: T neuron T5; T5
Parent terms: is a T neuron; is a secondary neuron; is a adult cholinergic neuron

Genes whose perturbation gives this phenotype (2):
- ato (atonal): ato<w> PMID:24571981; ato<w> (adult stage) PMID:29576424; ato<1> (adult stage) PMID:29576424; 1 more
- brat (brain tumor): brat<KK113206> (somatic clone, third instar larval stage) PMID:29576424
